Hypoplastic female external genitalia
Homo sapiens, Human Phenotype Ontology gene annotations

Underdevelopment of part or all of the female external reproductive organs (which include the mons pubis, labia majora, labia minora, Bartholin glands, and clitoris).

Identifier: HP:0012815
Synonyms: Underdeveloped female external genitalia
Parent terms: is a Abnormal female external genitalia morphology; is a External genital hypoplasia
Child terms with annotated genes: Clitoral hypoplasia (34); Labial hypoplasia (68)

Genes with this phenotype in their diseases (4):
- RAC3 (Rac family small GTPase 3): neurodevelopmental disorder with structural brain anomalies and dysmorphic facies (OMIM:618577, 1/1)
- MOGS (mannosyl-oligosaccharide glucosidase): MOGS-congenital disorder of glycosylation (OMIM:606056, 1/1)
- NXN (nucleoredoxin): Autosomal recessive Robinow syndrome (ORPHA:1507, frequent)
- ROR2 (ROR family WNT receptor 2): Autosomal recessive Robinow syndrome (ORPHA:1507, frequent)

Further genes annotated to more specific terms (68):
- ACTB (actin beta)
- AR (androgen receptor)
- B3GLCT (beta 3-glucosyltransferase)
- BRD4 (bromodomain containing 4)
- CCNQ (cyclin Q)
- CDC45 (cell division cycle 45)
- CDC6 (cell division cycle 6)
- CDT1 (chromatin licensing and DNA replication factor 1)
- CHD7 (chromodomain helicase DNA binding protein 7)
- CTCF (CCCTC-binding factor)
- DONSON (DNA replication fork stabilization factor DONSON)
- DVL1 (dishevelled segment polarity protein 1)
- DVL3 (dishevelled segment polarity protein 3)
- ECEL1 (endothelin converting enzyme like 1)
- ESR2 (estrogen receptor 2)
- FGFR2 (fibroblast growth factor receptor 2)
- FIG4 (FIG4 phosphoinositide 5-phosphatase)
- FZD2 (frizzled class receptor 2)
- GAD1 (glutamate decarboxylase 1)
- GMNN (geminin DNA replication inhibitor)
- HDAC8 (histone deacetylase 8)
- HERC2 (HECT and RLD domain containing E3 ubiquitin protein ligase 2)
- HNRNPR (heterogeneous nuclear ribonucleoprotein R)
- IRF6 (interferon regulatory factor 6)
- KAT6B (lysine acetyltransferase 6B)
- MAB21L1 (mab-21 like 1)
- MAGEL2 (MAGE family member L2)
- MAU2 (MAU2 sister chromatid cohesion factor)
- MKRN3 (makorin ring finger protein 3)
- MKRN3-AS1 (MKRN3 antisense RNA 1)
- NDN (necdin, MAGE family member)
- NIPBL (NIPBL cohesin loading factor)
- NPAP1 (nuclear pore associated protein 1)
- OCA2 (OCA2 melanosomal transmembrane protein)
- ORC1 (origin recognition complex subunit 1)
- ORC4 (origin recognition complex subunit 4)
- ORC6 (origin recognition complex subunit 6)
- POC1A (POC1 centriolar protein A)
- POR (cytochrome p450 oxidoreductase)
- PORCN (porcupine O-acyltransferase)
- PPP2R3C (protein phosphatase 2 regulatory subunit B''gamma)
- PWAR1 (Prader Willi/Angelman region RNA 1)
- PWRN1 (Prader-Willi region non-protein coding RNA 1)
- RAB18 (RAB18, member RAS oncogene family)
- RAB3GAP1 (RAB3 GTPase activating protein catalytic subunit 1)
- RAB3GAP2 (RAB3 GTPase activating non-catalytic protein subunit 2)
- RAD21 (RAD21 cohesin complex component)
- RBSN (rabenosyn, RAB effector)
- RIPK4 (receptor interacting serine/threonine kinase 4)
- SEMA3E (semaphorin 3E)
- SETBP1 (SET binding protein 1)
- SIM1 (SIM bHLH transcription factor 1)
- SLC25A24 (solute carrier family 25 member 24)
- SMARCA2 (SWI/SNF related BAF chromatin remodeling complex subunit ATPase 2)
- SMC1A (structural maintenance of chromosomes 1A)
- SMC3 (structural maintenance of chromosomes 3)
- SMCHD1 (structural maintenance of chromosomes flexible hinge domain containing 1)
- SNHG14 (small nucleolar RNA host gene 14)
- SNORD115-1 (small nucleolar RNA, C/D box 115-1)
- SNORD116-1 (small nucleolar RNA, C/D box 116-1)
- SNRPN (small nuclear ribonucleoprotein polypeptide N)
- TBC1D20 (TBC1 domain family member 20)
- TOP2B (DNA topoisomerase II beta)
- TP63 (tumor protein p63)
- TWIST2 (twist family bHLH transcription factor 2)
- UBE3B (ubiquitin protein ligase E3B)
- VAC14 (VAC14 component of PIKFYVE complex)
- WNT5A (Wnt family member 5A)
